Relations of Homo sapiens ZNF446 in MSigDB transcription factor motif sets, through Pathway Commons

ZNF446 has its expression controlled by STAT1.